GO term: spliceosomal snRNP complex
Species: Canis lupus familiaris
Database: Gene Ontology annotations
Description: A small ribonucleoprotein complex involved in formation of the spliceosome.
Identifier: GO:0097525
Parent terms: is a small nuclear ribonucleoprotein complex
Child terms with annotated genes: U5 snRNP (24); U1 snRNP (30); U2 snRNP (29); U4 snRNP (80); U6 snRNP (16); U4atac snRNP (1); U6atac snRNP (1); U11/U12 snRNP (10); U4/U6 snRNP (2); spliceosomal tri-snRNP complex (116)
Aspect: cellular component
Evidence codes: IEA electronic annotation

Genes annotated directly: part of, IEA (4):
LOC119876667, LOC119879793, PRPF4, SNRPA

Further genes annotated to more specific terms (152):
LOC119867240, LOC119873454, EFTUD2, LOC119867754, LSM8, PRPF40A, Canis lupus familiaris (dog) U4 spliceosomal RNA (ENSCAFG00040024160.1, ENSCAFG00845020794.1), A0A8I3N3I9, LOC119873150, LOC119871695, LOC119869947, LOC119868684, PRPF3, A0A8I3PWT6, A0A8I3NPH2, LOC119869450, Canis lupus familiaris (dog) U4 spliceosomal RNA (ENSCAFG00845010241.1), LOC119869445, SNRPE, LOC119866955, Canis lupus familiaris (dog) U4 spliceosomal RNA (ENSCAFG00040006428.1, ENSCAFG00845001091.1), LOC119864841, RBM42, LOC119873509, LOC119873806,
A0A8I3Q5I9, CD2BP2, LSM2, LOC119866471, Canis lupus familiaris (dog) U4 spliceosomal RNA (ENSCAFG00030024910.1, ENSCAFG00040002305.1, ENSCAFG00845028032.1), LOC119869640, LOC119865492, LOC119871735, LSM6, SF3A3, LOC119869948, LSM5, LOC119864825, HTATSF1, SNRPC, SF3B3, LOC119872764, Canis lupus familiaris (dog) U4 spliceosomal RNA (ENSCAFG00845013338.1), A0A8I3S472, SART1, LOC119868680, Canis lupus familiaris (dog) U4 spliceosomal RNA (ENSCAFG00845018348.1), TSSC4, TXNL4A, A0A8I3Q1Q0,
LOC119873535, SNRPA1, LOC119865469, SNRPB, A0A8I3NQJ9, TXNL4B, PRPF31, DDX23, LOC119866009, LOC119872759, LOC609886, ZCRB1, A0A8I3P4C0, SF3A1, SART3, LOC119870588, A0A8I3NQD5, LOC119867241, LOC119868696, LOC119866469, RBMX2, PRPF39, LOC119864074, SF3B5, Canis lupus familiaris (dog) U2 spliceosomal RNA (ENSCAFG00030024001.1, ENSCAFG00040018030.1, ENSCAFG00845015976.1),
LOC119874365, LOC111098242, LOC119881738, LOC119864807, LOC119869641, SF3A2, Canis lupus familiaris (dog) U4 spliceosomal RNA (ENSCAFG00040007190.1, ENSCAFG00845010912.1), Canis lupus familiaris (dog) U4 spliceosomal RNA (ENSCAFG00030017028.1, ENSCAFG00845001016.1), Canis lupus familiaris (dog) U4 spliceosomal RNA (ENSCAFG00040024354.1, ENSCAFG00845030732.1), LOC119877638, A0A8I3MN89, LOC119867677, PRPF40B, A0A8I3P431, SNRNP48, LOC119864316, SF3B2, LOC119865476, SNRPD2, Canis lupus familiaris (dog) U4 spliceosomal RNA (ENSCAFG00030015545.1, ENSCAFG00845021102.1), ZMAT2, LOC119869449, SNRPF, A0A8I3NSG4, LOC119866784,
LUC7L3, PRPF8, PRPF18, LOC119874103, LOC119868623, LOC119870591, LOC119872083, A0A8I3QC65, LOC119868697, LOC119869661, RNPC3, U2SURP, LOC119871734, LOC119871727, LOC119872439, LSM3, SF3B4, LOC119868695, LOC119864049, LOC119869642, Canis lupus familiaris (dog) U4 spliceosomal RNA (ENSCAFG00030015098.1, ENSCAFG00030015110.1, ENSCAFG00040009057.1, ENSCAFG00845006766.1), LOC119868701, Canis lupus familiaris (dog) U4 spliceosomal RNA (ENSCAFG00845028186.1), LOC119871384, SF3B1,
LOC119872045, LOC119867675, Canis lupus familiaris (dog) U4 spliceosomal RNA (ENSCAFG00030010736.1, ENSCAFG00845020531.1), Canis lupus familiaris (dog) U4 spliceosomal RNA (ENSCAFG00030023841.1, ENSCAFG00845020220.1), LOC119866782, LUC7L2, USP39, SNRPG, LOC119867666, A0A8I3P279, SNRNP70, PRPF6, Canis lupus familiaris (dog) U4 spliceosomal RNA (ENSCAFG00030010470.1, ENSCAFG00040020387.1, ENSCAFG00845015596.1), A0A8I3NW38, LUC7L, LOC119874741, SNRNP40, LOC119865472, LOC100684393, A0A8I3N8H4, LOC119866954, LOC119865261, LOC119873522, LOC119873529, LOC119866952,
LSM7, A0A8I3MYH2
